# TIM22 mitochondrial import inner membrane insertion complex

Organism: Arabidopsis thaliana
Source: Gene Ontology annotations
Aspect: cellular component
Evidence codes: IBA biological aspect of ancestor; IEA electronic annotation

A multi-subunit complex embedded in the mitochondrial inner membrane that mediates the inner membrane insertion of multi-transmembrane spanning proteins that contain internal targeting elements. In yeast cells, TIM22 is a 300-kDa complex, consisting of four membrane integral subunits, Tim22, Tim54, Tim18 and Sdh3, and a peripheral chaperone complex consisting of the small TIM proteins, Tim9-Tim10-Tim12.

Genes annotated directly (4):
- TIM10 (Tim10/DDP family zinc finger protein): part of, IBA
- OEP16-3 (Mitochondrial import inner membrane translocase subunit Tim17/Tim22/Tim23 family protein): part of, IEA
- AT5G24650 (Mitochondrial import inner membrane translocase subunit Tim17/Tim22/Tim23 family protein): part of, IEA
- AT5G55510 (Mitochondrial import inner membrane translocase subunit Tim17/Tim22/Tim23 family protein): part of, IEA

Genes annotated directly: part of, IEA; IBA (4):
ATOEP16-4, AT3G25120, AT1G18320, MEE67

Identifier: GO:0042721
Synonyms: mitochondrial inner membrane protein insertion complex; Tim22 complex
Parent terms: is a inner mitochondrial membrane protein complex
